Gene set: GOMF_RNA_SEQUESTERING_ACTIVITY
Species: Mus musculus
Database: MSigDB 2026.2.Mm, GO molecular function
Description: RNA sequestering activity
Exact source: GO:0140610

Members (6):
- Adarb2 (adenosine deaminase, RNA-specific, B2)
- Ifit1bl1 (interferon induced protein with tetratricpeptide repeats 1B like 1)
- Stat3 (signal transducer and activator of transcription 3)
- Ifit1 (interferon-induced protein with tetratricopeptide repeats 1)
- Zar1 (zygote arrest 1)
- Ifit1bl2 (interferon induced protein with tetratricopeptide repeats 1B like 2)
